# apical plasma membrane urothelial plaque

Organism: Mus musculus
Source: Gene Ontology annotations
Aspect: cellular component
Evidence codes: EXP inferred from experiment; IBA biological aspect of ancestor; IDA direct assay

A scallop-shaped plaque, also referred to as an asymmetric unit membrane (AUM), found in the apical plasma membrane of urothelial superficial (umbrella) cells which form a a barrier to the passage of water and soluble toxic compounds found in urine. The plaques are thickened regions of membrane composed of uroplakin transmembrane proteins which form a crystalline array.

Genes annotated directly (4):
- Upk1a (uroplakin 1A): is active in, IDA PMID:22323295
- Upk1b (uroplakin 1B): is active in, IDA PMID:22323295; IBA
- Upk2 (uroplakin 2): is active in, IDA PMID:22323295; IBA
- Upk3a (uroplakin 3A): is active in, IDA PMID:22323295; EXP (part of ureter urothelial cell; part of urothelium of ureter) PMID:26046524

Identifier: GO:0120001
Synonyms: asymmetric unit membrane
Parent terms: is a plasma membrane; is a plasma membrane region; part of apical plasma membrane
